# cellular response to dopamine

Organism: Drosophila melanogaster
Source: Gene Ontology annotations
Aspect: biological process
Evidence codes: IMP mutant phenotype

Any process that results in a change in state or activity of a cell (in terms of movement, secretion, enzyme production, gene expression, etc.) as a result of a dopamine stimulus.

Genes annotated directly (3):
- Dop1R2 (Dopamine 1-like receptor 2): involved in, IMP PMID:27487216
- sand (sandman): involved in, IMP PMID:27487216
- Sh (Shaker): involved in, IMP PMID:27487216

Further genes annotated to more specific terms (12):
5-HT1A, 5-HT1B, 5-HT2A, 5-HT2B, 5-HT7, CG42450, Dop1R1, Dop2R, DopEcR, Galphaf, Galphas, Gbeta5

Identifier: GO:1903351
Parent terms: is a cellular response to catecholamine stimulus; is a response to dopamine
Child terms with annotated genes: serotonin receptor signaling pathway (5); G protein-coupled dopamine receptor signaling pathway (8)
